Organism: Mus musculus
Source: TransmiR v3, ChIP-seq

Level 1: binding at a predicted promoter (27):
- mmu-mir-101c
- mmu-mir-12194
- mmu-mir-188
- mmu-mir-1932
- mmu-mir-210
- mmu-mir-21c
- mmu-mir-29a
- mmu-mir-29b-1
- mmu-mir-362
- mmu-mir-3971
- mmu-mir-500
- mmu-mir-501
- mmu-mir-5104b
- mmu-mir-5119
- mmu-mir-5124a
- mmu-mir-532
- mmu-mir-5620
- mmu-mir-6236
- mmu-mir-6374
- mmu-mir-6377
- mmu-mir-6950
- mmu-mir-6992
- mmu-mir-7004
- mmu-mir-7027
- mmu-mir-7039
- mmu-mir-7225
- mmu-mir-7227

Level 2: binding at a promoter supported by high-throughput data (6):
- mmu-mir-302c
- mmu-mir-367
- mmu-mir-302a
- mmu-mir-185
- mmu-mir-302d
- mmu-mir-302b

Transcription factor: Gata6 (GATA binding protein 6)
